Organism: Homo sapiens
Source: miEAA, GO Annotations indirect mature

microRNAs (83):
hsa-let-7a-5p, hsa-let-7b-5p, hsa-let-7c-5p, hsa-let-7d-5p, hsa-miR-100-5p, hsa-miR-101-3p, hsa-miR-103a-3p, hsa-miR-106a-3p, hsa-miR-107, hsa-miR-1184, hsa-miR-124-3p, hsa-miR-1263, hsa-miR-130a-3p, hsa-miR-130b-3p, hsa-miR-142-3p, hsa-miR-1468-3p, hsa-miR-148a-3p, hsa-miR-148b-3p, hsa-miR-150-5p, hsa-miR-152-3p, hsa-miR-154-5p, hsa-miR-15a-5p, hsa-miR-15b-5p, hsa-miR-16-5p, hsa-miR-17-5p,
hsa-miR-18a-5p, hsa-miR-192-5p, hsa-miR-195-5p, hsa-miR-19a-3p, hsa-miR-19b-3p, hsa-miR-200a-3p, hsa-miR-20a-3p, hsa-miR-20a-5p, hsa-miR-21-5p, hsa-miR-215-5p, hsa-miR-218-5p, hsa-miR-221-3p, hsa-miR-222-3p, hsa-miR-296-3p, hsa-miR-29a-3p, hsa-miR-29c-3p, hsa-miR-301a-3p, hsa-miR-301b-3p, hsa-miR-31-3p, hsa-miR-330-3p, hsa-miR-3606-3p, hsa-miR-3613-3p, hsa-miR-3666, hsa-miR-374a-5p, hsa-miR-376a-5p,
hsa-miR-377-5p, hsa-miR-382-5p, hsa-miR-3928-3p, hsa-miR-425-5p, hsa-miR-4282, hsa-miR-4295, hsa-miR-454-3p, hsa-miR-4705, hsa-miR-497-5p, hsa-miR-498-5p, hsa-miR-5008-3p, hsa-miR-513a-3p, hsa-miR-513c-3p, hsa-miR-519a-3p, hsa-miR-519b-3p, hsa-miR-519c-3p, hsa-miR-548aj-5p, hsa-miR-548aw, hsa-miR-548f-5p, hsa-miR-548g-5p, hsa-miR-548x-5p, hsa-miR-5701, hsa-miR-581, hsa-miR-582-5p, hsa-miR-586,
hsa-miR-6737-3p, hsa-miR-6800-5p, hsa-miR-6889-3p, hsa-miR-7157-3p, hsa-miR-8069, hsa-miR-9-5p, hsa-miR-93-5p, hsa-miR-98-5p

microRNA set: positive regulation of Schwann cell differentiation (GO:0014040)
